# HP_ABNORMAL_NATURAL_KILLER_CELL_PHYSIOLOGY

Organism: Homo sapiens
Source: MSigDB 2026.2.Hs, Human Phenotype Ontology

Abnormal natural killer cell physiology. Abnormal response of natural killer (NK) cells to stimuli. [https://orcid.org/0000-0002-0736-9199]

Members (18):
AK2, AP3B1, FCGR3A, IKBKG, IL2RG, LCP2, NLRC4, PIK3CD, PRF1, PRKCD, RC3H1, SH2D1A, STX11, STXBP2, UNC13D, WAS, WIPF1, XIAP

Exact source: HP:0012177
